# Fanconi-Bickel Syndrome

Organism: Homo sapiens
Source: Harmonizome dataset DisGeNET Gene-Disease Associations
Set type: disease
Association: gene-disease associations curated from genetic association studies
Measurement: genetic association by data aggregation from genome-wide association and other genetic association studies

Genes (15):
- ABCC8 (ATP binding cassette subfamily C member 8)
- AGPAT2 (1-acylglycerol-3-phosphate O-acyltransferase 2)
- AGT (angiotensinogen)
- BTD (biotinidase)
- EHHADH (enoyl-CoA hydratase and 3-hydroxyacyl CoA dehydrogenase)
- FBRS (fibrosin)
- FBXO8 (F-box protein 8)
- FGF4 (fibroblast growth factor 4)
- GPX3 (glutathione peroxidase 3)
- HNF4A (hepatocyte nuclear factor 4 alpha)
- PML (PML nuclear body scaffold)
- SLC2A2 (solute carrier family 2 member 2)
- SLC34A1 (solute carrier family 34 member 1)
- SLC5A1 (solute carrier family 5 member 1)
- SLC5A2 (solute carrier family 5 member 2)

Link: https://www.disgenet.org/browser/0/1/0/C3495427
